Organism: Homo sapiens
Source: Harmonizome dataset GO Biological Process Annotations
Set type: biological process
Association: gene-biological process associations from curated gene annotations
Measurement: association by literature curation

Genes (31):
AHSG, ANKRD26, CISH, ENPP1, GPR21, GRB10, GSK3A, IL1B, INPP5K, IRS1, KANK1, LMBRD1, MZB1, NCOA5, PID1, PRKAA1, PRKCA, PRKCB, PRKCD, PRKCQ, PRKCZ, PTPN1, PTPN2, PTPRE, RELA,
RPS6KB1, SOCS1, SOCS2, SOCS3, TSC1, TSC2

Gene list: negative regulation of cellular response to insulin stimulus
Any process that stops, prevents or reduces the frequency, rate or extent of cellular response to insulin stimulus. (Gene Ontology, GO_1900077)
Link: http://amigo.geneontology.org/amigo/term/GO:1900077
